Organism: Homo sapiens
Source: Gene2Phenotype (EMBL-EBI) (part 9 of 12)

Genes, continued:
- PNPLA6: PNPLA6-related retinal dystrophy-ataxia-pituitary hormone abnormality-hypogonadism syndrome (definitive, biallelic autosomal, loss of function) PMID:24355708
- PNPLA8 (patatin like domain 8, phospholipase A2): PNPLA8-related progressive microcephaly with seizures and neurodegeneration (strong, biallelic autosomal, loss of function) PMID:25512002
- PNPO: PNPO-related neonatal encephalopathy responsive to pyridoxal-5'-phosphate (definitive, biallelic autosomal, loss of function) PMID:24266778
- PNPT1: PNPT1-related respiratory chain disorder (definitive, biallelic autosomal, loss of function) PMID:23084291; PNPT1-related hearing loss (definitive, biallelic autosomal, undetermined) PMID:23084290
- POC1A: POC1A-related short stature, onychodysplasia, facial dysmorphism, and hypotrichosis (SOFT syndrome) (strong, biallelic autosomal, loss of function) PMID:22440536
- POC1B: POC1B-related cone-rod dystrophy (definitive, biallelic autosomal, loss of function) PMID:24945461
- POGZ: POGZ-related intellectual disability (White-Sutton syndrome) (definitive, monoallelic autosomal, loss of function) PMID:25533962
- POLA1: POLA1-related pigmentary disorder, reticulate, with systemic manifestations (definitive, monoallelic X hemizygous, loss of function) PMID:27019277; POLA1-related Van Esch-O'Driscoll syndrome (definitive, monoallelic X hemizygous, loss of function) PMID:31006512
- POLD1: POLD1-related subcutaneous lipodystrophy, deafness, mandibular hypoplasia and male hypogonadism (definitive, monoallelic autosomal, undetermined) PMID:23770608
- POLE: POLE-related IMAGE syndrome with variable immunodeficiency (strong, biallelic autosomal, loss of function) PMID:23230001
- POLG: POLG-related mitochondrial DNA depletion syndrome, Alpers type (definitive, biallelic autosomal, undetermined) PMID:15122711
- POLR1A: POLR1A-related acrofacial dysostosis, Cincinnati type (strong, monoallelic autosomal, loss of function) PMID:25913037
- POLR1C: POLR1C-related leukodystrophy (strong, biallelic autosomal, loss of function) PMID:21131976
- POLR1D: POLR1D-related Treacher Collins syndrome (definitive, monoallelic autosomal, loss of function) PMID:21131976
- POLR2A: POLR2A-related syndromic intellectual disability (definitive, monoallelic autosomal, undetermined) PMID:31353023
- POLR3A: POLR3A-related Wiedemann Rautenstrauch syndrome (definitive, biallelic autosomal, loss of function) PMID:12605447
- POLR3B: POLR3B-related leukodystrophy, hypomyelinating with or without oligodontia and/or hypogonadotropic hypogonadism (definitive, biallelic autosomal, loss of function) PMID:22036171; POLR3B-related neurodevelopmental disorder with or without seizures, ataxia, spasticity, and demyelinating neuropathy (strong, monoallelic autosomal, undetermined) PMID:33417887
- POLR3GL: POLR3GL-related endosteal hyperostosis and oligodontia (limited, biallelic autosomal, loss of function) PMID:31089205
- POMGNT1 (protein O-linked mannose N-acetylglucosaminyltransferase 1 (beta 1,2-)): POMGNT1-related muscular dystrophy-dystroglycanopathy congenital with brain and eye anomalies (definitive, biallelic autosomal, loss of function) PMID:11709191; POMGNT1-related muscular dystrophy-dystroglycanopathy limb-girdle (definitive, biallelic autosomal, undetermined) PMID:18195152
- POMGNT2: POMGNT2-related Walker Warberg spectrum disorder (definitive, biallelic autosomal, loss of function) PMID:22958903
- POMK: POMK-related muscular dystrophy-dystroglycanopathy congenital with brain and eye anomalies (definitive, biallelic autosomal, loss of function) PMID:24556084
- POMP: POMP-related keratosis linearis with ichthyosis congenita and sclerosing keratoderma (limited, biallelic autosomal, undetermined) PMID:20226437
- POMT1: POMT1-related muscular dystrophy-dystroglycanopathy congenital with brain and eye anomalies (definitive, biallelic autosomal, loss of function) PMID:11053679
- POMT2: POMT2-related muscular dystrophy-dystroglycanopathy congenital with brain and eye anomalies (definitive, biallelic autosomal, loss of function) PMID:15894594
- POP1: POP1-related anauxetic dysplasia (definitive, biallelic autosomal, undetermined) PMID:21455487
- PORCN: PORCN-related focal dermal hypoplasia (definitive, monoallelic X heterozygous, loss of function) PMID:17546030
- POT1: POT1-related Coats plus (limited, biallelic autosomal, undetermined) PMID:27013236
- POU1F1: POU1F1-related combined pituitary hormone deficiency (definitive, biallelic autosomal, loss of function) PMID:11297581
- POU3F3: POU3F3-related intellectual disability (definitive, monoallelic autosomal, undetermined) PMID:31303265
- POU4F1 (POU class 4 homeobox 1): POU4F1-related ataxia, intention tremor, and hypotonia syndrome (strong, monoallelic autosomal, loss of function) PMID:33783914
- PPA2: PPA2-related sudden arrhythmic cardiac death after infectious or alcohol trigger (definitive, biallelic autosomal, undetermined) PMID:27523597
- PPFIA3: PPFIA3-related neurodevelopmental disorder (moderate, monoallelic autosomal, loss of function) PMID:38181735
- PPFIBP1: PPFIBP1-related neurodevelopmental disorder (strong, biallelic autosomal, undetermined) PMID:30214071
- PPIL1: PPIL1-related neurodegenerative pontocerebellar hypoplasia with microcephaly (strong, biallelic autosomal, loss of function) PMID:33220177
- PPM1D: PPM1D-related developmental disorder (Jansen-de Vries syndrome) (definitive, monoallelic autosomal, loss of function) PMID:28135719
- PPM1K: PPM1K-related maple syrup urine disease (limited, biallelic autosomal, loss of function) PMID:23086801
- PPP1CB: PPP1CB-related rasopathy with developmental delay, short stature, and sparse slow-growing hair (definitive, monoallelic autosomal, undetermined) PMID:27264673
- PPP1R12A: PPP1R12A-related holoprosencephaly spectrum and urogenital malformations (strong, monoallelic autosomal, loss of function) PMID:31883643
- PPP1R13L: PPP1R13L-related dilated cardiomyopathy (definitive, biallelic autosomal, loss of function) PMID:28069640
- PPP1R15B (protein phosphatase 1 regulatory subunit 15B): PPP1R15B-related severe microcephaly, short stature, and intellectual disability (limited, biallelic autosomal, loss of function) PMID:26307080
- PPP1R21: PPP1R21-related neurodevelopmental disorder (definitive, biallelic autosomal, loss of function) PMID:28940097
- PPP1R3F: PPP1R3F-related neurodevelopmental disorder (limited, monoallelic X hemizygous, undetermined) PMID:37531237
- PPP2CA: PPP2CA-related syndromic intellectual disability resembling other PP2A related neurodevelopmental disorders (strong, monoallelic autosomal, loss of function) PMID:30595372
- PPP2R1A: PPP2R1A-related intellectual disability (definitive, monoallelic autosomal, dominant negative) PMID:25533962
- PPP2R2B: PPP2R2B-related neurodevelopmental disorder (limited, monoallelic autosomal, loss of function) PMID:25356899
- PPP2R5C: PPP2R5C-related neurodevelopmental disorder with macrocephaly and hypotonia, with or without seizures (moderate, monoallelic autosomal, undetermined non-loss-of-function) PMID:39978342
- PPP2R5D: PPP2R5D-related intellectual disability (definitive, monoallelic autosomal, dominant negative) PMID:25533962
- PPP3CA: PPP3CA-related severe neurodevelopmental disease with seizures (strong, monoallelic autosomal, undetermined) PMID:28942967
- PPT1: PPT1-related neuronal ceroid lipofuscinosis (definitive, biallelic autosomal, loss of function) PMID:29627028
- PQBP1: PQBP1-related Renpenning syndrome (definitive, monoallelic X hemizygous, loss of function) PMID:13981686
- PRDM12 (PR/SET domain 12): PRDM12-related hereditary sensory and autonomic neuropathy (definitive, biallelic autosomal, loss of function) PMID:26005867
- PRDM13: PRDM13-related olivopentocerebellar hypoplasia syndrome (moderate, biallelic autosomal, undetermined) PMID:35390279
- PRDM15: PRDM15-related renal and neurodevelopmental disorder (limited, biallelic autosomal, undetermined) PMID:33593823
- PRDM6: PRDM6-related isolated nonsyndromic patent ductus arteriosus (limited, monoallelic autosomal, undetermined) PMID:27181681
- PRDX3: PRDX3-related cerebellar ataxia (moderate, biallelic autosomal, undetermined) PMID:35766882
- PREPL: PREPL-related hypotonia-cystinuria syndrome (strong, biallelic autosomal, loss of function) PMID:24610330
- PRIM1: PRIM1-related primordial dwarfism (strong, biallelic autosomal, loss of function) PMID:33060134
- PRKACA: PRKACA-related multiple congenital malformation syndrome (strong, monoallelic autosomal, undetermined) PMID:33058759
- PRKACB: PRKACB-related multiple congenital malformation syndrome (strong, monoallelic autosomal, undetermined) PMID:33058759
- PRKAR1A: PRKAR1A-related acrodysostosis (definitive, monoallelic autosomal, gain of function) PMID:21651393
- PRKAR1B: PRKAR1B-related developmental disorder (moderate, monoallelic autosomal, undetermined) PMID:33057194
- PRKD1: PRKD1-related syndromic congenital heart defects (definitive, monoallelic autosomal, undetermined) PMID:27479907
- PRKG2: PRKG2-related acromesomelic dysplasia and spondylometaphyseal dysplasia (strong, biallelic autosomal, undetermined) PMID:33106379
- PRMT7 (protein arginine methyltransferase 7): PRMT7-related pseudohypoparathyroidism-like disorder (definitive, biallelic autosomal, loss of function) PMID:26437029
- PRMT9: PRMT9-related syndromic neurodevelopmental disorder with or without seizures and digital anomalies (moderate, biallelic autosomal, loss of function) PMID:21937992
- PROP1: PROP1-related combined pituitary hormone deficiency (definitive, biallelic autosomal, loss of function) PMID:10084575
- PRORP (protein only RNase P catalytic subunit): PRORP-related mitochondrial disorder (limited, biallelic autosomal, undetermined) PMID:34715011
- PROSER1: PROSER1-related developmental disorder (limited, biallelic autosomal, undetermined) PMID:35229282
- PRPF19: PRPF19-related neurodevelopmental disorder (moderate, monoallelic autosomal, loss of function) PMID:37962958
- PRPF8: PRPF8-related developmental disorder (moderate, monoallelic autosomal, loss of function) PMID:29847639
- PRPS1: PRPS1-related Charcot-Marie-Tooth disease (definitive, monoallelic X hemizygous, loss of function) PMID:17701896; PRPS1-related deafness (definitive, monoallelic X hemizygous, undetermined) PMID:10503584; PRPS1-related phosphoribosylpyrophosphate synthetase superactivity (definitive, monoallelic X hemizygous, gain of function) PMID:171280
- PRR12: PRR12-related intellectual disability and iris abnormalities (strong, monoallelic autosomal, loss of function) PMID:26163108
- PRRT2 (proline rich transmembrane protein 2): PRRT2-related neurodevelopmental and movement disorder with or without seizures (moderate, biallelic autosomal, loss of function) PMID:21937992; PRRT2-related paroxysmal kinesigenic dyskinesia with or without benign infantile seizures (definitive, monoallelic autosomal, loss of function) PMID:22243967
- PRRX1: PRRX1-related agnathia-otocephaly complex (limited, monoallelic autosomal, dominant negative) PMID:21294718; PRRX1-related craniosynostosis (moderate, monoallelic autosomal, undetermined) PMID:37154149; PRRX1-related agnathia-otocephaly complex (limited, biallelic autosomal, undetermined) PMID:22211708
- PRSS12: PRSS12-related intellectual developmental disorder (definitive, biallelic autosomal, loss of function) PMID:12459588
- PRSS56: PRSS56-related microphthalmia (definitive, biallelic autosomal, loss of function) PMID:19526372
- PRUNE1: PRUNE1-related PEHO like condition (strong, biallelic autosomal, loss of function) PMID:28211990
- PSAP: PSAP-related atypical Krabbe disease (definitive, biallelic autosomal, loss of function) PMID:15773042
- PSAT1: PSAT1-related Neu-Laxova syndrome (strong, biallelic autosomal, loss of function) PMID:17436247
- PSKH1: PSKH1-related syndromic hepatorenal ciliopathy (moderate, biallelic autosomal, loss of function) PMID:39132680
- PSMB8: PSMB8-related Nakajo syndrome (definitive, biallelic autosomal, loss of function) PMID:21129723
- PSMC1: PSMC1-related neurodevelopmental disorder (limited, monoallelic autosomal, undetermined) PMID:35861243
- PSMC3: PSMC3-related neurodevelopmental disorder (moderate, monoallelic autosomal, undetermined) PMID:37256937
- PSMC5 (proteasome 26S subunit, ATPase 5): PSMC5-related developmental disorder (moderate, monoallelic autosomal, undetermined) PMID:33057194
- PSMD11: PSMD11-related neurodevelopmental disorder with or without obesity (limited, monoallelic autosomal, loss of function) PMID:38866022
- PSMD12: PSMD12-related global developmental delay with or without multiple malformations (Stankiewicz-Isidor syndrome) (strong, monoallelic autosomal, loss of function) PMID:28132691
- PSPH: PSPH-related phosphoserine phosphatase deficiency (definitive, biallelic autosomal, undetermined) PMID:14673469; PSPH-related Neu-Laxova syndrome (definitive, biallelic autosomal, loss of function) PMID:25152457
- PTCH1: PTCH1-related holoprosencephaly (definitive, monoallelic autosomal, undetermined) PMID:11941477; PTCH1-related Gorlin syndrome (basal cell nevus syndrome) (definitive, monoallelic autosomal, loss of function) PMID:12900905
- PTCHD1: PTCHD1-related autism and intellectual disability (definitive, monoallelic X hemizygous, loss of function) PMID:20844286
- PTDSS1: PTDSS1-related Lenz-Majewski hyperostotic dwarfism (definitive, monoallelic autosomal, gain of function) PMID:24241535; PTDSS1-related developmental delay (limited, monoallelic autosomal, undetermined) PMID:35224839
- PTEN: PTEN-related hamartoma tumour syndrome (Cowden syndrome) (definitive, monoallelic autosomal, loss of function) PMID:10051160; PTEN-related Proteus syndrome (definitive, monoallelic autosomal, loss of function) PMID:11476841
- PTF1A: PTF1A-related diabetes mellitus, permanent neonatal, with cerebellar agenesis (definitive, biallelic autosomal, loss of function) PMID:10507728; PTF1A-related pancreatic agenesis (definitive, biallelic autosomal, undetermined) PMID:24212882
- PTH: PTH-related familial isolated hypoparathyroidism (strong, biallelic autosomal, loss of function) PMID:10523031
- PTH1R: PTH1R-related primary failure of tooth eruption (definitive, monoallelic autosomal, loss of function) PMID:19061984; PTH1R-related Jansen metaphyseal chondrodysplasia (definitive, monoallelic autosomal, gain of function) PMID:10487664; PTH1R-related chondrodysplasia, Blomstrand type (definitive, biallelic autosomal, loss of function) PMID:10523019
- PTHLH: PTHLH-related clubbing with skeletal dysplasia with acroosteolysis (definitive, monoallelic autosomal, undetermined) PMID:21082660; PTHLH-related brachydactyly (definitive, monoallelic autosomal, loss of function) PMID:20170896
- PTPN11: PTPN11-related Noonan syndrome with multiple lentigines (definitive, monoallelic autosomal, undetermined) PMID:11992261; PTPN11-related Noonan syndrome (definitive, monoallelic autosomal, gain of function) PMID:11704759
- PTPN14: PTPN14-related choanal atresia and lymphedema (strong, biallelic autosomal, loss of function) PMID:20826270
- PTPN23: PTPN23-related neurodevelopmental disorder with or without structural brain anomalies, optic atrophy, seizures and spasticity (definitive, biallelic autosomal, loss of function) PMID:25558065
- PTPRF: PTPRF-related athelia (limited, biallelic autosomal, loss of function) PMID:24781087
- PTRH2: PTRH2-related neurologic, endocrine, and pancreatic disease, multisystem, infantile-onset (definitive, biallelic autosomal, loss of function) PMID:25558065
- PTS: PTS-related 6-pyruvoyltetrahydropterin synthase deficiency (definitive, biallelic autosomal, loss of function) PMID:10220141
- PUF60: PUF60-related Verheij syndrome (definitive, monoallelic autosomal, loss of function) PMID:27804958
- PURA: PURA-related intellectual disability (definitive, monoallelic autosomal, loss of function) PMID:25342064
- PUS1 (pseudouridine synthase 1): PUS1-related myopathy, lactic acidosis, and sideroblastic anemia (definitive, biallelic autosomal, loss of function) PMID:17056637
- PUS3: PUS3-related neurodevelopmental disorder with microcephaly and gray sclerae (definitive, biallelic autosomal, loss of function) PMID:27055666
- PUS7: PUS7-related intellectual disability with speech delay, microcephaly, short stature, and aggressive behavior (strong, biallelic autosomal, loss of function) PMID:30526862
- PXDN (peroxidasin): PXDN-related anterior segment dysgenesis with sclerocornea (strong, biallelic autosomal, loss of function) PMID:21907015
- PYCR1: PYCR1-related cutis laxa (definitive, biallelic autosomal, loss of function) PMID:11424136
- PYCR2: PYCR2-related postnatal microcephaly, hypomyelination, and reduced cerebral white-matter volume (strong, biallelic autosomal, undetermined) PMID:25865492
- PYGL: PYGL-related glycogen storage disease (definitive, biallelic autosomal, loss of function) PMID:9529348
- PYROXD1 (pyridine nucleotide-disulphide oxidoreductase domain 1): PYROXD1-related early-onset myopathy with internalised nuclei and myofibrillar disorganization (strong, biallelic autosomal, loss of function) PMID:27745833
- QARS1: QARS1-related microcephaly, progressive, seizures, and cerebral and cerebellar atrophy (strong, biallelic autosomal, undetermined) PMID:24656866
- QDPR (quinoid dihydropteridine reductase): QDPR-related hyperphenylalaninemia, BH4-deficient, C (definitive, biallelic autosomal, loss of function) PMID:11153907
- QKI: QKI-related intellectual disability (limited, monoallelic autosomal, loss of function) PMID:20082458
- QRICH1: QRICH1-related syndrome (definitive, monoallelic autosomal, loss of function) PMID:28692176
- RAB11A: RAB11A-related epilepsy and intellectual disability (strong, monoallelic autosomal, undetermined) PMID:29100083
- RAB11B: RAB11B-related intellectual disability (strong, monoallelic autosomal, undetermined) PMID:29106825
- RAB14: RAB14-related developmental disorder (moderate, monoallelic autosomal, undetermined) PMID:33057194
- RAB18: RAB18-related Warburg micro syndrome (definitive, biallelic autosomal, loss of function) PMID:21473985
- RAB1A: RAB1A-related neurodevelopmental disorder with speech and motor delay and spasticity (moderate, monoallelic autosomal, loss of function) PMID:37924809
- RAB23: RAB23-related acrocephalopolysyndactyly (definitive, biallelic autosomal, loss of function) PMID:17503333
- RAB34: RAB34-related orofaciodigital syndrome (moderate, biallelic autosomal, loss of function) PMID:37384395
- RAB39B: RAB39B-related intellectual developmental disorder with or without Parkinsons (definitive, monoallelic X hemizygous, loss of function) PMID:11050621
- RAB3GAP1: RAB3GAP1-related Warburg micro syndrome (definitive, biallelic autosomal, loss of function) PMID:10465117
- RAB3GAP2: RAB3GAP2-related Martsolf syndrome (definitive, biallelic autosomal, loss of function) PMID:16532399
- RAB5C: RAB5C-related neurodevelopmental disorder (moderate, monoallelic autosomal, dominant negative) PMID:37552066
- RABGAP1: RABGAP1-related neurodevelopmental disorder with microcephaly and sensorineural hearing loss (moderate, biallelic autosomal, undetermined) PMID:36083289
- RABL6: RABL6-related intellectual developmental disorder (limited, biallelic autosomal, undetermined) PMID:21937992
- RAC1: RAC1-related neurodevelopmental disorder (strong, monoallelic autosomal, undetermined) PMID:28886345
- RAC3: RAC3-related neurodevelopment disorder (strong, monoallelic autosomal, undetermined) PMID:30293988
- RAD21: RAD21-related cohesinopathy (definitive, monoallelic autosomal, loss of function) PMID:22633399
- RAD50: RAD50-related intellectual disability, short stature, microcephaly, and pigmentation abnormalities with or without chromosome breakage (strong, biallelic autosomal, loss of function) PMID:19409520
- RAD51: RAD51-related mirror movements (definitive, monoallelic autosomal, loss of function) PMID:21242494
- RAD51C: RAD51C-related Fanconi anemia (strong, biallelic autosomal, undetermined) PMID:20400963
- RAF1 (Raf-1 proto-oncogene, serine/threonine kinase): RAF1-related Noonan syndrome (definitive, monoallelic autosomal, gain of function) PMID:17603482
- RAI1: RAI1-related Smith-Magenis syndrome (definitive, monoallelic autosomal, loss of function) PMID:12652298
- RALA (RAS like proto-oncogene A): RALA-related neurodevelopmental syndrome (strong, monoallelic autosomal, undetermined) PMID:30500825
- RALGAPA1: RALGAPA1-related neurodevelopmental disorder (strong, biallelic autosomal, loss of function) PMID:32004447
- RALGDS (ral guanine nucleotide dissociation stimulator): RALGDS-related intellectual developmental disorder (limited, biallelic autosomal, undetermined) PMID:21937992
- RANBP2: RANBP2-related susceptibility to acute necrotizing encephalopathy (definitive, monoallelic autosomal, undetermined) PMID:17069463
- RAP1B: RAP1B-related developmental disorder (limited, monoallelic autosomal, undetermined) PMID:26280580
- RAPSN: RAPSN-related fetal akinesia deformation sequence (definitive, biallelic autosomal, loss of function) PMID:11791205
- RARB: RARB-related microphthalmia syndromic (definitive, biallelic autosomal, loss of function) PMID:24075189; RARB-related microphthalmia syndromic (definitive, monoallelic autosomal, gain of function) PMID:24075189
- RARS1: RARS1 related hypomyelinating leukodystrophy (definitive, biallelic autosomal, loss of function) PMID:28905880
- RARS2: RARS2-related pontocerebellar hypoplasia (definitive, biallelic autosomal, loss of function) PMID:34085948
- RASA1: RASA1-related capillary malformation-arteriovenous malformation (limited, monoallelic autosomal, loss of function) PMID:14639529
- RAX: RAX-related microphthalmia isolated (definitive, biallelic autosomal, loss of function) PMID:14662654
- RBBP5: RBBP5-related neurodevelopmental disorder (moderate, monoallelic autosomal, loss of function) PMID:39036895
- RBBP8: RBBP8-related microcephaly and intellectual disability (definitive, biallelic autosomal, undetermined) PMID:21998596
- RBCK1: RBCK1-related polyglucosan body cardiac and skeletal myopathy with or without immunodeficiency (strong, biallelic autosomal, loss of function) PMID:23798481
- RBFOX1: RBFOX1-related neurodevelopmental disorder (limited, monoallelic autosomal, loss of function) PMID:26185613
- RBM10: RBM10-related TARP syndrome (strong, monoallelic X hemizygous, loss of function) PMID:20451169
- RBM28: RBM28-related alopecia, neurologic defects, and endocrinopathy syndrome (limited, biallelic autosomal, undetermined) PMID:18439547
- RBM8A: RBM8A-related thrombocytopenia-absent radius syndrome (definitive, biallelic autosomal, loss of function) PMID:22366785
- RBPJ: RBPJ-related Adams-Oliver syndrome (strong, monoallelic autosomal, undetermined) PMID:22883147
- RCC1: RCC1-related infection-induced acute-onset axonal neuropathy with cerebral and cerebellar atrophy (moderate, biallelic autosomal, loss of function) PMID:40683276
- RECQL4: RECQL4-related Baller-Gerold syndrome (definitive, biallelic autosomal, loss of function) PMID:10319867
- RELN: RELN-related lissencephaly (definitive, biallelic autosomal, loss of function) PMID:10973257
- RERE: RERE-related phenocopy of proximal 1p36 deletions (definitive, monoallelic autosomal, loss of function) PMID:27087320
- REST: REST-related gingival fibromatosis and sensorineural hearing loss (moderate, monoallelic autosomal, undetermined) PMID:36509837
- RET: RET-related multiple endocrine neoplasia IIB (definitive, monoallelic autosomal, gain of function) PMID:11788682
- RETREG1: RETREG1-related neuropathy, hereditary sensory, and autonomic (definitive, biallelic autosomal, loss of function) PMID:19838196
- RFT1: RFT1-related congenital disorder of glycosylation (strong, biallelic autosomal, loss of function) PMID:18313027
- RFX3 (regulatory factor X3): RFX3-related neurodevelopmental disorder with autism and other behavioural abnormalities (definitive, monoallelic autosomal, loss of function) PMID:21792059
- RFX4: RFX4-related neurodevelopmental disorder with autism and other behavioural abnormalities (moderate, monoallelic autosomal, undetermined) PMID:25961944
- RFX6: RFX6-related Martinez-Frias syndrome (definitive, biallelic autosomal, loss of function) PMID:15592663
- RFX7: RFX7-related neurodevelopmental disorder with autism and other behavioural abnormalities (moderate, monoallelic autosomal, loss of function) PMID:25363760
- RGS7 (regulator of G protein signaling 7): RGS7-related intellectual developmental disorder (limited, biallelic autosomal, loss of function) PMID:21937992
- RHOBTB2: RHOBTB2-related developmental and epileptic encephalopathy (strong, monoallelic autosomal, undetermined) PMID:29276004
- RICTOR: RICTOR-related neurodevelopmental disorder (limited, monoallelic autosomal, gain of function) PMID:39738822
- RIGI: RIGI-related Singleton-Merten syndrome (limited, monoallelic autosomal, undetermined) PMID:25620203
- RIMS2: RIMS2-related syndromic congenital cone-rod synaptic disease (strong, biallelic autosomal, loss of function) PMID:32470375
- RIN2: RIN2-related macrocephaly, alopecia, cutis laxa, and scoliosis tall forehead, sparse hair, skin hyperextensibility, and scoliosis (strong, biallelic autosomal, loss of function) PMID:19631308
- RINT1: RINT1-related infantile-onset recurrent acute liver failure and skeletal abnormalities (strong, biallelic autosomal, loss of function) PMID:31204009
- RIPK4: RIPK4-related popliteal pterygium syndrome, lethal type (definitive, biallelic autosomal, loss of function) PMID:15264293
- RIT1: RIT1-related Noonan syndrome (definitive, monoallelic autosomal, gain of function) PMID:23791108
- RLIM: RLIM-related intellectual disability (strong, monoallelic X hemizygous, undetermined) PMID:25644381
- RMI1: RMI1-related Bloom syndrome like disorder (limited, biallelic autosomal, loss of function) PMID:30193137
- RMND1: RMND1-related encephalopathy associated with multiple oxidative phosphorylation complex deficiencies and a mitochondrial translation defect (strong, biallelic autosomal, undetermined) PMID:23022099
- RMRP: RMRP-related cartilage-hair hypoplasia (definitive, biallelic autosomal, loss of function) PMID:11207361
- RNASEH2A: RNASEH2A-related Aicardi-Goutieres syndrome (definitive, biallelic autosomal, loss of function) PMID:15870678
- RNASEH2B: RNASEH2B-related Aicardi-Goutieres syndrome (definitive, biallelic autosomal, loss of function) PMID:16845400
- RNASEH2C: RNASEH2C-related Aicardi-Goutieres syndrome (definitive, biallelic autosomal, loss of function) PMID:16845400
- RNASET2: RNASET2-related leukoencephalopathy, cystic, without megalencephaly (definitive, biallelic autosomal, loss of function) PMID:19525954
- RNF113A (ring finger protein 113A): RNF113A-related trichothiodystrophy (limited, monoallelic X hemizygous, loss of function) PMID:25612912
- RNF125: RNF125-related intellectual disability and macrocephaly (limited, monoallelic autosomal, undetermined) PMID:25196541
- RNF13: RNF13-related congenital microcephaly, epileptic encephalopathy, blindness, and failure to thrive (strong, monoallelic autosomal, gain of function) PMID:30595371
- RNF135: RNF135-related macrocephaly, macrosomia, facial dysmorphism syndrome (limited, monoallelic autosomal, loss of function) PMID:17632510
- RNF168: RNF168-related RIDDLE syndrome (limited, biallelic autosomal, loss of function) PMID:19203578
- RNF213: RNF213-related moyamoya disease (moderate, monoallelic autosomal, undetermined non-loss-of-function) PMID:37012328
- RNH1: RNH1-related susceptibility to infection-related encephalopathy (moderate, biallelic autosomal, loss of function) PMID:36935417
- RNPC3: RNPC3-related growth hormone deficiency and short stature (definitive, biallelic autosomal, loss of function) PMID:24480542
- RNU12: RNU12-related CDAGS syndrome (limited, biallelic autosomal, undetermined) PMID:27863452
- RNU2-2: RNU2-2-related neurodevelopmental disorder with seizures and hyperventilation (strong, monoallelic autosomal, undetermined) PMID:40210679
- RNU4-2: RNU4-2-related neurodevelopmental disorder with microcephaly and seizures (ReNU syndrome) (strong, monoallelic autosomal, loss of function) PMID:38821540; RNU4-2-related neurodevelopmental disorder with distinct white matter changes (strong, biallelic autosomal, loss of function) PMID:41951737
- RNU4ATAC: RNU4ATAC-related microcephalic osteodysplastic primordial dwarfism (definitive, biallelic autosomal, undetermined) PMID:17666473
- RNU5B-1: RNU5B-1-related neurodevelopmental disorder with abnormal brain imaging and congenital anomalies (moderate, monoallelic autosomal, undetermined) PMID:40379786
- ROBO1: ROBO1-related neurooculorenal syndrome (moderate, biallelic autosomal, loss of function) PMID:28286008
- ROBO3 (roundabout guidance receptor 3): ROBO3-related familial horizontal gaze palsy with progressive scoliosis (definitive, biallelic autosomal, loss of function) PMID:15105459
- ROBO4: ROBO4-related bicuspid aortic valve and aortic aneurysm (strong, monoallelic autosomal, loss of function) PMID:30455415
- ROGDI: ROGDI-related Kohlschutter-Tonz syndrome (definitive, biallelic autosomal, loss of function) PMID:16411202
- ROR2: ROR2-related Robinow syndrome (definitive, biallelic autosomal, loss of function) PMID:10932186; ROR2-related brachydactyly (definitive, monoallelic autosomal, loss of function) PMID:10700182
- RORA: RORA-related intellectual disability (strong, monoallelic autosomal, loss of function) PMID:29656859
- RORB: RORB-related epilepsy and neurodevelopmental disorder (strong, monoallelic autosomal, undetermined) PMID:27352968
- RPE65: RPE65-related Leber congenital amaurosis (definitive, biallelic autosomal, loss of function) PMID:10937591
- RPGRIP1: RPGRIP1-related Leber congenital amaurosis (definitive, biallelic autosomal, loss of function) PMID:11283794; RPGRIP1-related retinal dystrophy (definitive, biallelic autosomal, loss of function) PMID:12920076
- RPGRIP1L (RPGRIP1 like): RPGRIP1L-related Meckel syndrome (definitive, biallelic autosomal, loss of function) PMID:17558407
- RPH3A: RPH3A-related neurodevelopmental disorder (limited, monoallelic autosomal, gain of function) PMID:37403762
- RPL10: RPL10-related syndromic intellectual developmental disorder (definitive, monoallelic X hemizygous, undetermined) PMID:25316788
- RPL11: RPL11-related Diamond-Blackfan anemia with cleft palate and abnormal thumbs (definitive, monoallelic autosomal, loss of function) PMID:19061985
- RPL13: RPL13-related spondyloepimetaphyseal dysplasia (Isidor-Toutain type) (strong, monoallelic autosomal, undetermined non-loss-of-function) PMID:31630789

Panel: G2P DD panel
